Cell type: Fibroblasts, NA
Species: Mus musculus
Database: singleCellBase
Subtypes: Cancer associated fibroblasts (CAFS)
Papers: TGFbeta-blockade uncovers stromal plasticity in tumors by revealing the existence of a subset of interferon-licensed fibroblasts
Tissue: NA

Markers, PMID 33298926 (2):
Fap, Pdpn
